hsa-miR-150
Homo sapiens, miRecords validated targets

Validated targets (5):
- CCNE1 (cyclin E1): PMID 19117988
- EGR2 (early growth response 2): PMID 20067763
- MUC4 (mucin 4, cell surface associated): PMID 21983127
- MYB (MYB proto-oncogene, transcription factor): PMID 18667440, 18814950, 18539114
- P2RX7 (purinergic receptor P2X 7): PMID 18682393
